protein kinase ck2 complex
Homo sapiens, Harmonizome dataset COMPARTMENTS Text-mining Protein Localization Evidence Scores

A protein complex that possesses protein serine/threonine kinase activity, and contains two catalytic alpha subunits and two regulatory beta subunits. Protein kinase CK2 complexes are found in nearly every subcellular compartment, and can phosphorylate many protein substrates in addition to casein. (Gene Ontology, GO_0005956)

Set type: cellular component
Association: protein-cellular component associations from automated text-mining of biomedical literature
Measurement: association by text-mining

Genes (7):
FKBP3 NUCLEOLIN GSTA3 GSTA4 GSTA2 GSTA1 CSN1S1
